Cell type: Trophoblast stem cells
Species: Mus musculus
Database: PanglaoDB
Organ: Embryo
Germ layer: Zygote

Canonical markers (1):
Tfap2c
